Organism: Homo sapiens
Source: Harmonizome dataset HMDB Metabolites of Enzymes
Set type: metabolite
Association: protein-metabolite associations by manual literature curation
Measurement: association by literature curation

Genes (34):
- APOA1 (apolipoprotein A1)
- APOA4 (apolipoprotein A4)
- APOA5 (apolipoprotein A5)
- APOB (apolipoprotein B)
- APOC3 (apolipoprotein C3)
- APOE (apolipoprotein E)
- CD36 (CD36 molecule (CD36 blood group))
- CEL (carboxyl ester lipase)
- CES1 (carboxylesterase 1)
- CETP (cholesteryl ester transfer protein)
- CPT1A (carnitine palmitoyltransferase 1A)
- CPT1B (carnitine palmitoyltransferase 1B)
- CPT2 (carnitine palmitoyltransferase 2)
- DGAT1 (diacylglycerol O-acyltransferase 1)
- DGAT2 (diacylglycerol O-acyltransferase 2)
- LIPA (lipase A, lysosomal acid type)
- LIPC (lipase C, hepatic type)
- LIPE (lipase E, hormone sensitive type)
- LIPF (lipase F, gastric type)
- LIPG (lipase G, endothelial type)
- LPL (lipoprotein lipase)
- MGLL (monoglyceride lipase)
- MOGAT1 (monoacylglycerol O-acyltransferase 1)
- MOGAT2 (monoacylglycerol O-acyltransferase 2)
- MOGAT3 (monoacylglycerol O-acyltransferase 3)
- MTTP (microsomal triglyceride transfer protein)
- P4HB (prolyl 4-hydroxylase subunit beta)
- PLB1 (phospholipase B1)
- PNLIP (pancreatic lipase)
- PNLIPRP1 (pancreatic lipase related protein 1)
- PNLIPRP2 (pancreatic lipase related protein 2 (gene/pseudogene))
- PNPLA3 (patatin like domain 3, 1-acylglycerol-3-phosphate O-acyltransferase)
- PNPLA4 (patatin like domain 4, phospholipase and triacylglycerol lipase)
- SLC27A1 (solute carrier family 27 member 1)

Gene set: TG(15:0/20:3n6/20:4(8Z,11Z,14Z,17Z))
Link: http://www.hmdb.ca/metabolites/HMDB43506
